Organism: Mus musculus
Source: miEAA, GO Annotations indirect mature

microRNAs (9):
- mmu-miR-126a-3p
- mmu-miR-329-3p
- mmu-miR-362-3p
- mmu-miR-155-5p
- mmu-miR-126a-5p
- mmu-miR-466o-3p
- mmu-miR-466m-3p
- mmu-miR-466f-3p
- mmu-miR-466i-3p

microRNA set: regulation of myeloid progenitor cell differentiation (GO:1905453)
